microRNA set: chromosome organization (GO:0051276)
Species: Homo sapiens
Database: miEAA, GO Annotations indirect mature

microRNAs (284):
hsa-let-7a-2-3p, hsa-let-7a-3p, hsa-let-7a-5p, hsa-let-7b-3p, hsa-let-7b-5p, hsa-let-7c-3p, hsa-let-7c-5p, hsa-let-7d-5p, hsa-let-7e-5p, hsa-let-7f-1-3p, hsa-let-7f-2-3p, hsa-let-7f-5p, hsa-let-7g-3p, hsa-let-7g-5p, hsa-let-7i-5p, hsa-miR-100-5p, hsa-miR-106a-5p, hsa-miR-106b-5p, hsa-miR-10b-3p, hsa-miR-1178-5p, hsa-miR-1182, hsa-miR-1185-1-3p, hsa-miR-1185-2-3p, hsa-miR-1243, hsa-miR-1248,
hsa-miR-1258, hsa-miR-125a-3p, hsa-miR-125a-5p, hsa-miR-126-5p, hsa-miR-1261, hsa-miR-1277-5p, hsa-miR-129-2-3p, hsa-miR-1294, hsa-miR-1304-5p, hsa-miR-130a-3p, hsa-miR-130b-3p, hsa-miR-132-3p, hsa-miR-1324, hsa-miR-133a-5p, hsa-miR-1343-3p, hsa-miR-135a-5p, hsa-miR-135b-5p, hsa-miR-140-3p, hsa-miR-141-3p, hsa-miR-145-3p, hsa-miR-145-5p, hsa-miR-148a-3p, hsa-miR-148a-5p, hsa-miR-149-5p, hsa-miR-151a-5p,
hsa-miR-155-5p, hsa-miR-16-2-3p, hsa-miR-16-5p, hsa-miR-17-5p, hsa-miR-1827, hsa-miR-184, hsa-miR-185-5p, hsa-miR-186-5p, hsa-miR-188-3p, hsa-miR-188-5p, hsa-miR-190a-3p, hsa-miR-192-5p, hsa-miR-193b-3p, hsa-miR-195-3p, hsa-miR-196a-5p, hsa-miR-196b-5p, hsa-miR-19a-3p, hsa-miR-19b-1-5p, hsa-miR-19b-2-5p, hsa-miR-20a-5p, hsa-miR-20b-5p, hsa-miR-21-5p, hsa-miR-212-3p, hsa-miR-215-5p, hsa-miR-221-3p,
hsa-miR-222-3p, hsa-miR-223-5p, hsa-miR-23a-3p, hsa-miR-23b-3p, hsa-miR-24-3p, hsa-miR-25-3p, hsa-miR-25-5p, hsa-miR-2681-5p, hsa-miR-2682-5p, hsa-miR-26a-5p, hsa-miR-26b-5p, hsa-miR-27a-3p, hsa-miR-27b-3p, hsa-miR-296-3p, hsa-miR-29a-3p, hsa-miR-29a-5p, hsa-miR-29b-3p, hsa-miR-300, hsa-miR-302a-5p, hsa-miR-3064-5p, hsa-miR-3074-5p, hsa-miR-30a-3p, hsa-miR-30c-5p, hsa-miR-30d-3p, hsa-miR-30d-5p,
hsa-miR-30e-3p, hsa-miR-3119, hsa-miR-3121-3p, hsa-miR-3126-3p, hsa-miR-3127-5p, hsa-miR-3133, hsa-miR-3134, hsa-miR-3152-3p, hsa-miR-3155a, hsa-miR-3155b, hsa-miR-3157-5p, hsa-miR-3159, hsa-miR-32-5p, hsa-miR-320a-3p, hsa-miR-320b, hsa-miR-323a-3p, hsa-miR-324-3p, hsa-miR-329-3p, hsa-miR-335-3p, hsa-miR-335-5p, hsa-miR-33a-5p, hsa-miR-33b-5p, hsa-miR-342-5p, hsa-miR-34a-3p, hsa-miR-34a-5p,
hsa-miR-34b-3p, hsa-miR-34b-5p, hsa-miR-34c-5p, hsa-miR-3613-3p, hsa-miR-3614-5p, hsa-miR-362-3p, hsa-miR-3652, hsa-miR-3671, hsa-miR-3679-3p, hsa-miR-3690, hsa-miR-371a-3p, hsa-miR-371b-3p, hsa-miR-373-3p, hsa-miR-375-3p, hsa-miR-377-5p, hsa-miR-378a-3p, hsa-miR-381-3p, hsa-miR-3909, hsa-miR-3919, hsa-miR-3920, hsa-miR-3941, hsa-miR-3974, hsa-miR-423-3p, hsa-miR-423-5p, hsa-miR-425-5p,
hsa-miR-4254, hsa-miR-4289, hsa-miR-429, hsa-miR-4292, hsa-miR-4308, hsa-miR-4316, hsa-miR-4318, hsa-miR-4325, hsa-miR-4426, hsa-miR-4430, hsa-miR-4432, hsa-miR-4436a, hsa-miR-4446-3p, hsa-miR-4463, hsa-miR-4477b, hsa-miR-4492, hsa-miR-4494, hsa-miR-4498, hsa-miR-449a, hsa-miR-449c-5p, hsa-miR-4505, hsa-miR-450b-3p, hsa-miR-4510, hsa-miR-451a, hsa-miR-4524b-3p,
hsa-miR-4534, hsa-miR-4536-5p, hsa-miR-455-3p, hsa-miR-4635, hsa-miR-4641, hsa-miR-4647, hsa-miR-4662b, hsa-miR-4666a-3p, hsa-miR-4668-5p, hsa-miR-4677-3p, hsa-miR-4691-3p, hsa-miR-4693-5p, hsa-miR-4699-3p, hsa-miR-4700-3p, hsa-miR-4721, hsa-miR-4762-5p, hsa-miR-4779, hsa-miR-4789-5p, hsa-miR-4794, hsa-miR-4797-5p, hsa-miR-484, hsa-miR-486-5p, hsa-miR-487b-3p, hsa-miR-488-3p, hsa-miR-493-5p,
hsa-miR-494-3p, hsa-miR-5000-3p, hsa-miR-5001-5p, hsa-miR-5011-5p, hsa-miR-5089-5p, hsa-miR-5093, hsa-miR-510-5p, hsa-miR-511-3p, hsa-miR-512-5p, hsa-miR-513a-5p, hsa-miR-513c-5p, hsa-miR-514b-5p, hsa-miR-516a-5p, hsa-miR-5190, hsa-miR-5197-5p, hsa-miR-519a-3p, hsa-miR-519b-3p, hsa-miR-519c-3p, hsa-miR-519d-3p, hsa-miR-526b-3p, hsa-miR-532-3p, hsa-miR-542-3p, hsa-miR-544a, hsa-miR-548au-3p, hsa-miR-548az-5p,
hsa-miR-548c-3p, hsa-miR-548n, hsa-miR-548t-5p, hsa-miR-5589-5p, hsa-miR-561-3p, hsa-miR-5692a, hsa-miR-574-5p, hsa-miR-576-5p, hsa-miR-5787, hsa-miR-580-5p, hsa-miR-586, hsa-miR-590-5p, hsa-miR-599, hsa-miR-603, hsa-miR-607, hsa-miR-6077, hsa-miR-608, hsa-miR-6086, hsa-miR-622, hsa-miR-6504-5p, hsa-miR-6505-5p, hsa-miR-6507-3p, hsa-miR-6513-5p, hsa-miR-655-5p, hsa-miR-664a-5p,
hsa-miR-6728-5p, hsa-miR-675-5p, hsa-miR-6765-5p, hsa-miR-6783-3p, hsa-miR-6791-5p, hsa-miR-6823-5p, hsa-miR-6842-3p, hsa-miR-6852-3p, hsa-miR-6866-3p, hsa-miR-6867-5p, hsa-miR-6880-5p, hsa-miR-7-5p, hsa-miR-7152-5p, hsa-miR-744-5p, hsa-miR-762, hsa-miR-765, hsa-miR-766-5p, hsa-miR-769-3p, hsa-miR-8074, hsa-miR-8082, hsa-miR-8485, hsa-miR-875-3p, hsa-miR-877-3p, hsa-miR-889-5p, hsa-miR-892a,
hsa-miR-92a-1-5p, hsa-miR-92a-2-5p, hsa-miR-92a-3p, hsa-miR-92b-3p, hsa-miR-93-5p, hsa-miR-940, hsa-miR-98-3p, hsa-miR-98-5p, hsa-miR-99a-5p
